# Idc, Cochlea

Organism: Mus musculus
Source: singleCellBase
Tissue: Cochlea

Markers, PMID 32404924 (4):
Otoa, Cdkn1c, Ptgds, Smoc2

Papers: Characterization of the development of the Mouse cochlear epithelium at the single cell level
